# Arid3a

Organism: Mus musculus
Source: miEAA, miRTarBase mature

microRNAs (5):
- mmu-miR-129-5p
- mmu-miR-376b-3p
- mmu-miR-3060-3p
- mmu-miR-692
- mmu-miR-125b-5p
